Drugs and their targets in the Therapeutic Target Database (DSigDB)
Organism: Homo sapiens

S-tubercidinylhomocysteine: inhibitor of DNMT3B
NSC-56071: inhibitor of DNMT3B
NSC401077: inhibitor of DNMT3B
NSC-137546: inhibitor of DNMT3B
Acediasulfone: inhibitor of DNMT3B
HB 093: inhibitor of DNMT3B
NSC-345763: inhibitor of DNMT3B
5,5'-Methylenedisalicylic acid: inhibitor of DNMT3B
NSC-138419: inhibitor of DNMT3B
NSC-57893: inhibitor of DNMT3B
NSC-154957: inhibitor of DNMT3B
NSC-54162: inhibitor of DNMT3B
S-adenosylhomocysteine: inhibitor of DNMT3B, HNMT
EPZ-5676: drug s of DOT1L
Cilastatin: inhibitor of DPEP1; drug s of DPEP1
CHEMBL378152: inhibitor of DPP4
D-Val-L-boroPro: inhibitor of DPP4
CHEMBL98869: inhibitor of DPP4
NVP-DPP728: inhibitor of DPP4
cyclohexene analog 6: inhibitor of DPP4
UNII-I17T1J33X6: inhibitor of DPP4
CHEMBL318401: inhibitor of DPP4
CHEMBL403882: inhibitor of DPP4
Linagliptin: inhibitor of CHRM1, DPP4, KCNH2; drug s of DPP4
CHEMBL67089: inhibitor of DPP4
Diisopropyl phosphonate: inhibitor of DPP4
AGN-PC-046QYL: inhibitor of DPP4
OMARIGLIPTIN: drug s of DPP4
1-Phenylcyclopentanemethylamine: inhibitor of DPP4
N-isoleucylthiazolidine: inhibitor of DPP4
AGN-PC-046QYH: inhibitor of DPP4
AGN-PC-046QYF: inhibitor of DPP4
CHEMBL234615: inhibitor of DPP4
SureCN356225: inhibitor of DPP4; drug s of DPP4
DCL001121: inhibitor of DPP4; drug s of DPP4
CHEMBL394662: inhibitor of DPP4
ABT-279: inhibitor of DPP4; drug s of DPP4
(1R,2S)-1,2-diphenylethane-1,2-diamine: inhibitor of DPP4
4-Iodo-L-phenylalanine: inhibitor of DPP4
S1540_Selleck: inhibitor of DPP4; drug s of DPP4
